GOMF_1_ACYLGLYCEROPHOSPHOSERINE_O_ACYLTRANSFERASE_ACTIVITY
Homo sapiens, MSigDB 2026.2.Hs, GO molecular function

1-acylglycerophosphoserine O-acyltransferase activity

Exact source: GO:0106263

Members (7):
- AGPAT5 (1-acylglycerol-3-phosphate O-acyltransferase 5)
- MBOAT2 (membrane bound glycerophospholipid O-acyltransferase 2)
- MBOAT1 (membrane bound glycerophospholipid O-acyltransferase 1)
- LPCAT3 (lysophosphatidylcholine acyltransferase 3)
- LPCAT4 (lysophosphatidylcholine acyltransferase 4)
- AGPAT3 (1-acylglycerol-3-phosphate O-acyltransferase 3)
- LPGAT1 (lysophosphatidylglycerol acyltransferase 1)
